GOBP_DEOXYRIBONUCLEOSIDE_TRIPHOSPHATE_METABOLIC_PROCESS
Mus musculus, MSigDB 2026.2.Mm, GO biological process

deoxyribonucleoside triphosphate metabolic process

Exact source: GO:0009200

Members (20):
- Adk (adenosine kinase)
- Cmpk2 (cytidine/uridine monophosphate kinase 2)
- Samhd1 (SAM domain and HD domain, 1)
- Pnp (purine-nucleoside phosphorylase)
- Ada (adenosine deaminase)
- Ak3 (adenylate kinase 3)
- Oga (O-GlcNAcase)
- Dctpp1 (dCTP pyrophosphatase 1)
- Nudt15 (nudix hydrolase 15)
- Nme3 (NME/NM23 nucleoside diphosphate kinase 3)
- Dut (deoxyuridine triphosphatase)
- Dguok (deoxyguanosine kinase)
- Itpa (inosine triphosphatase (nucleoside triphosphate pyrophosphatase))
- Rrm2b (ribonucleotide reductase M2 B (TP53 inducible))
- Dtymk (deoxythymidylate kinase)
- Guk1 (guanylate kinase 1)
- Tyms (thymidylate synthase)
- Cdadc1 (cytidine and dCMP deaminase domain containing 1)
- Nudt16 (nudix hydrolase 16)
- Tbpl1 (TATA box binding protein-like 1)
